Organism: Homo sapiens
Source: Human Phenotype Ontology gene annotations

Genes with this phenotype in their diseases (23):
- BAZ1B (bromodomain adjacent to zinc finger domain 1B): Williams syndrome (ORPHA:904, occasional)
- BUD23 (BUD23 rRNA methyltransferase and ribosome maturation factor): Williams syndrome (ORPHA:904, occasional)
- CLIP2 (CAP-Gly domain containing linker protein 2): Williams syndrome (ORPHA:904, occasional)
- DNAJC30 (DnaJ heat shock protein family (Hsp40) member C30): Williams syndrome (ORPHA:904, occasional)
- EIF4H (eukaryotic translation initiation factor 4H): Williams syndrome (ORPHA:904, occasional)
- ELN (elastin): Williams syndrome (ORPHA:904, occasional)
- FKBP6 (FKBP prolyl isomerase family member 6 (inactive)): Williams syndrome (ORPHA:904, occasional)
- GTF2I (general transcription factor IIi): Williams syndrome (ORPHA:904, occasional)
- GTF2IRD1 (GTF2I repeat domain containing 1): Williams syndrome (ORPHA:904, occasional)
- GTF2IRD2 (GTF2I repeat domain containing 2): Williams syndrome (ORPHA:904, occasional)
- KERA (keratocan): cornea plana 2 (OMIM:217300, 4/4)
- LIMK1 (LIM domain kinase 1): Williams syndrome (ORPHA:904, occasional)
- MARK3 (microtubule affinity regulating kinase 3): visual impairment and progressive phthisis bulbi (OMIM:618283, 1/1)
- METTL27 (methyltransferase like 27): Williams syndrome (ORPHA:904, occasional)
- NCF1 (neutrophil cytosolic factor 1): Williams syndrome (ORPHA:904, occasional)
- PRDM5 (PR/SET domain 5): brittle cornea syndrome 2 (OMIM:614170, occasional)
- RFC2 (replication factor C subunit 2): Williams syndrome (ORPHA:904, occasional)
- RPGRIP1 (RPGR interacting protein 1): Leber congenital amaurosis 6 (OMIM:613826, 1/1)
- STX1A (syntaxin 1A): Williams syndrome (ORPHA:904, occasional)
- TBL2 (transducin beta like 2): Williams syndrome (ORPHA:904, occasional)
- TGFB2 (transforming growth factor beta 2): Loeys-Dietz syndrome 4 (OMIM:614816, 2/8)
- TMEM270 (transmembrane protein 270): Williams syndrome (ORPHA:904, occasional)
- VPS37D (VPS37D subunit of ESCRT-I): Williams syndrome (ORPHA:904, occasional)

Phenotype: Flat cornea
Cornea plana is an abnormally flat shape of the cornea such that the normal protrusion of the cornea from the sclera is missing. The reduced corneal curvature can lead to hyperopia, and a hazy corneal limbus and arcus lipoides may develop at an early age.
Identifier: HP:0007720
Synonyms: Cornea plana
Parent terms: is a Abnormality of the curvature of the cornea
